# Nsd3

Organism: Mus musculus
Source: miEAA, TransmiR Transcription factors precursor

microRNAs (355):
mmu-let-7g, mmu-let-7i, mmu-mir-101c, mmu-mir-103-1, mmu-mir-103-2, mmu-mir-106b, mmu-mir-1190, mmu-mir-12181, mmu-mir-12185, mmu-mir-12187, mmu-mir-12188, mmu-mir-12191, mmu-mir-12192, mmu-mir-12193, mmu-mir-12197, mmu-mir-12201, mmu-mir-12202, mmu-mir-128-1, mmu-mir-1291, mmu-mir-1306, mmu-mir-146b, mmu-mir-148a, mmu-mir-149, mmu-mir-153, mmu-mir-15a,
mmu-mir-15b, mmu-mir-16-1, mmu-mir-16-2, mmu-mir-17, mmu-mir-1839, mmu-mir-1843a, mmu-mir-1843b, mmu-mir-185, mmu-mir-186, mmu-mir-1892, mmu-mir-1893, mmu-mir-1896, mmu-mir-18a, mmu-mir-1902, mmu-mir-1905, mmu-mir-1929, mmu-mir-1930, mmu-mir-1933, mmu-mir-1934, mmu-mir-1936, mmu-mir-1945, mmu-mir-1946b, mmu-mir-1947, mmu-mir-1948, mmu-mir-1949,
mmu-mir-1950, mmu-mir-1951, mmu-mir-1955, mmu-mir-1960, mmu-mir-1962, mmu-mir-1967, mmu-mir-1970b, mmu-mir-1970c, mmu-mir-1981, mmu-mir-19a, mmu-mir-19b-1, mmu-mir-1b, mmu-mir-207, mmu-mir-20a, mmu-mir-210, mmu-mir-219a-1, mmu-mir-219c, mmu-mir-223, mmu-mir-23a, mmu-mir-23b, mmu-mir-24-1, mmu-mir-24-2, mmu-mir-25, mmu-mir-26b, mmu-mir-27a,
mmu-mir-27b, mmu-mir-301a, mmu-mir-3058, mmu-mir-3061, mmu-mir-3062, mmu-mir-3064, mmu-mir-3066, mmu-mir-3068, mmu-mir-3077, mmu-mir-3082, mmu-mir-3083b, mmu-mir-3084-1, mmu-mir-3084-2, mmu-mir-3087, mmu-mir-3088, mmu-mir-3092, mmu-mir-3094, mmu-mir-3098, mmu-mir-30c-1, mmu-mir-30e, mmu-mir-3101, mmu-mir-3103, mmu-mir-3112, mmu-mir-320, mmu-mir-322,
mmu-mir-33, mmu-mir-331, mmu-mir-339, mmu-mir-340, mmu-mir-343, mmu-mir-345, mmu-mir-3473c, mmu-mir-3473d, mmu-mir-3473e, mmu-mir-3473g, mmu-mir-351, mmu-mir-3535, mmu-mir-3547, mmu-mir-3569, mmu-mir-3572, mmu-mir-3618, mmu-mir-3620, mmu-mir-378a, mmu-mir-3971, mmu-mir-423, mmu-mir-449a, mmu-mir-449b, mmu-mir-449c, mmu-mir-491, mmu-mir-497b,
mmu-mir-503, mmu-mir-5046, mmu-mir-5100, mmu-mir-5101, mmu-mir-5104b, mmu-mir-5116, mmu-mir-5122, mmu-mir-5123, mmu-mir-5125, mmu-mir-5128, mmu-mir-5131, mmu-mir-5132, mmu-mir-5133, mmu-mir-5134, mmu-mir-5135, mmu-mir-5136, mmu-mir-5615-1, mmu-mir-5616, mmu-mir-5619, mmu-mir-5620, mmu-mir-5621, mmu-mir-5622, mmu-mir-5623, mmu-mir-5624, mmu-mir-5627,
mmu-mir-592, mmu-mir-6236, mmu-mir-6345, mmu-mir-6359, mmu-mir-6367, mmu-mir-6371, mmu-mir-6374, mmu-mir-6376, mmu-mir-6399, mmu-mir-6403, mmu-mir-6407, mmu-mir-6418, mmu-mir-6539, mmu-mir-6546, mmu-mir-671, mmu-mir-6769b, mmu-mir-687, mmu-mir-688, mmu-mir-6897, mmu-mir-6898, mmu-mir-6899, mmu-mir-6900, mmu-mir-6901, mmu-mir-6902, mmu-mir-6904,
mmu-mir-6905, mmu-mir-6907, mmu-mir-6908, mmu-mir-6910, mmu-mir-6911, mmu-mir-6912, mmu-mir-6913, mmu-mir-6914, mmu-mir-6915, mmu-mir-6916, mmu-mir-6918, mmu-mir-6920, mmu-mir-6921, mmu-mir-6922, mmu-mir-6925, mmu-mir-693, mmu-mir-6930, mmu-mir-6931, mmu-mir-6933, mmu-mir-6935, mmu-mir-6936, mmu-mir-694, mmu-mir-6942, mmu-mir-6946, mmu-mir-6947,
mmu-mir-6949, mmu-mir-695, mmu-mir-6951, mmu-mir-6952, mmu-mir-6954, mmu-mir-6955, mmu-mir-6956, mmu-mir-6957, mmu-mir-6958, mmu-mir-6959, mmu-mir-6960, mmu-mir-6961, mmu-mir-6962, mmu-mir-6964, mmu-mir-6965, mmu-mir-6966, mmu-mir-6967-1, mmu-mir-6967-2, mmu-mir-697, mmu-mir-6970, mmu-mir-6971, mmu-mir-6975, mmu-mir-6979, mmu-mir-6984, mmu-mir-6986,
mmu-mir-6987, mmu-mir-6988, mmu-mir-6990, mmu-mir-6992, mmu-mir-6993, mmu-mir-6994, mmu-mir-6995, mmu-mir-6997, mmu-mir-6998, mmu-mir-6999, mmu-mir-700, mmu-mir-7002, mmu-mir-7003, mmu-mir-7009, mmu-mir-701, mmu-mir-7011, mmu-mir-7012, mmu-mir-7013, mmu-mir-7015, mmu-mir-7016, mmu-mir-7017, mmu-mir-7019, mmu-mir-7021, mmu-mir-7022, mmu-mir-7024,
mmu-mir-7026, mmu-mir-7027, mmu-mir-7028, mmu-mir-7029, mmu-mir-7030, mmu-mir-7031, mmu-mir-7033, mmu-mir-7034, mmu-mir-7035, mmu-mir-7036a, mmu-mir-7036b, mmu-mir-7037, mmu-mir-7038, mmu-mir-7039, mmu-mir-704, mmu-mir-7042, mmu-mir-7047, mmu-mir-7049, mmu-mir-7053, mmu-mir-7054, mmu-mir-7055, mmu-mir-7057, mmu-mir-7059, mmu-mir-706, mmu-mir-7061,
mmu-mir-7064, mmu-mir-7065, mmu-mir-7068, mmu-mir-7069, mmu-mir-707, mmu-mir-7073, mmu-mir-7074, mmu-mir-7075, mmu-mir-7077, mmu-mir-7078, mmu-mir-7081, mmu-mir-7082, mmu-mir-7083, mmu-mir-7084, mmu-mir-7085, mmu-mir-7088, mmu-mir-7089, mmu-mir-709, mmu-mir-7090, mmu-mir-7092, mmu-mir-7115, mmu-mir-7119, mmu-mir-713, mmu-mir-718, mmu-mir-719,
mmu-mir-721, mmu-mir-7212, mmu-mir-7219, mmu-mir-7227, mmu-mir-7233, mmu-mir-7235, mmu-mir-7237, mmu-mir-744, mmu-mir-761, mmu-mir-762, mmu-mir-7646, mmu-mir-7647, mmu-mir-7648, mmu-mir-7650, mmu-mir-7651, mmu-mir-7655, mmu-mir-7658, mmu-mir-7661, mmu-mir-7663, mmu-mir-7664, mmu-mir-7665, mmu-mir-7666, mmu-mir-7667, mmu-mir-7669, mmu-mir-7670,
mmu-mir-7671, mmu-mir-7672, mmu-mir-7674, mmu-mir-7675, mmu-mir-7676-1, mmu-mir-7676-2, mmu-mir-7679, mmu-mir-7a-1, mmu-mir-7b, mmu-mir-8090, mmu-mir-8092, mmu-mir-8093, mmu-mir-8094, mmu-mir-8096, mmu-mir-8101, mmu-mir-8103, mmu-mir-8104, mmu-mir-8105, mmu-mir-8106, mmu-mir-8107, mmu-mir-8108, mmu-mir-8109, mmu-mir-8111, mmu-mir-8116, mmu-mir-8118,
mmu-mir-877, mmu-mir-9-3, mmu-mir-92a-1, mmu-mir-93, mmu-mir-9769
